Curated Gene Ontology annotations of one organism (part 4 of 10)
Evidence codes: EXP inferred from experiment; IC inferred by curator; IDA direct assay; IEP expression pattern; IGC genomic context; IGI genetic interaction; IMP mutant phenotype; IPI physical interaction; ISA sequence alignment; ISM sequence model; ISO sequence orthology; ISS sequence or structural similarity; NAS non-traceable author statement; ND no data; RCA reviewed computational analysis; TAS traceable author statement

negative regulation of asexual sporulation resulting in formation of a cellular spore (biological process, GO:0043944)
- AN0641: acts upstream of or within, IMP PMID:23480775
- ANIA_05028: acts upstream of or within, IMP PMID:15590815
- ANIA_00082: acts upstream of or within, IMP PMID:16467480

negative regulation of asperthecin biosynthetic process (biological process, GO:1900380)
- napA: acts upstream of or within, IMP PMID:23154967

negative regulation of cell septum assembly (biological process, GO:1901892)
- ANIA_05822: acts upstream of or within, IMP PMID:11606533

negative regulation of cellular response to oxidative stress (biological process, GO:1900408)
- ANIA_00273 (C2H2-type domain-containing protein): acts upstream of or within, IMP PMID:25416206

negative regulation of cleistothecium development (biological process, GO:0070797)
- ANIA_00387: acts upstream of or within, IMP PMID:18495868
- ANIA_02330: acts upstream of or within, IMP PMID:11453253

negative regulation of conidium formation (biological process, GO:0075308)
- lreA: acts upstream of or within, IMP PMID:18291652
- ANIA_08129: acts upstream of or within, IMP PMID:16387865
- velB: acts upstream of or within, IMP PMID:18556559
- ganB: acts upstream of or within, IMP PMID:15280244
- ANIA_05156: acts upstream of or within, IMP PMID:15247298
- cyaA: acts upstream of or within, IMP PMID:12046590
- sfaD: acts upstream of or within, IGI with AspGD:ASPL0000053122 PMID:10523303; acts upstream of or within, IMP PMID:10523303
- esdC: acts upstream of or within, IMP PMID:17977758

negative regulation of emericellin biosynthetic process (biological process, GO:1900835)
- napA: acts upstream of or within, IMP PMID:23154967

negative regulation of exit from mitosis (biological process, GO:0001100)
- ANIA_01779: acts upstream of or within, IMP PMID:10194410

negative regulation of gene expression, epigenetic (biological process, GO:0045814)
- ANIA_01905 (Chromo domain-containing protein): acts upstream of or within, IMP PMID:20132440
- ANIA_01170 (Histone-lysine N-methyltransferase Clr4 (AFU_orthologue AFUA_1G11090)): acts upstream of or within, IMP PMID:20132440
- ANIA_10763 (Transcriptional adapter 2): acts upstream of or within, IDA PMID:18296621

negative regulation of iron ion transport (biological process, GO:0034757)
- sreA: acts upstream of or within, IMP PMID:9988696
- ANIA_08251: acts upstream of or within, IMP PMID:17568774

negative regulation of penicillin biosynthetic process (biological process, GO:1900197)
- ANIA_08042: acts upstream of or within, IMP PMID:17616629; acts upstream of or within, IMP PMID:20219692

negative regulation of sexual sporulation resulting in formation of a cellular spore (biological process, GO:0043942)
- ANIA_01359: acts upstream of or within, IMP PMID:22651396
- ANIA_08262: acts upstream of or within, IMP PMID:26179439
- imeB: involved in, IMP PMID:19210625
- ANIA_07169: acts upstream of or within, IMP PMID:21642398
- ANIA_03387 (G protein-coupled receptor GPR1/2/3 C-terminal domain-containing protein): acts upstream of or within, IMP PMID:14982628
- ppoA: acts upstream of or within, IMP PMID:15590815
- ANIA_06749 (S-adenosyl-L-methionine-dependent methyltransferase): acts upstream of or within, IMP PMID:23341778
- ANIA_06578 (Camp independent regulatory protein (AFU_orthologue AFUA_6G04490)): acts upstream of or within, IMP PMID:26359867

negative regulation of sphingolipid biosynthetic process (biological process, GO:0090155)
- ANIA_05217: acts upstream of or within, IMP PMID:26468899
- ANIA_07683: acts upstream of or within, IMP PMID:26468899

negative regulation of sterigmatocystin biosynthetic process (biological process, GO:1900760)
- napA: acts upstream of or within, IMP PMID:23154967
- pkaA: acts upstream of or within, IMP PMID:11156981
- ANIA_06749: acts upstream of or within, IMP PMID:23341778

negative regulation of transcription by RNA polymerase II (biological process, GO:0000122)
- ANIA_00387: acts upstream of or within, IMP PMID:18495868
- steA: acts upstream of or within, IMP PMID:10792717; involved in, IMP PMID:10792717
- qutR (Quinate repressor protein): acts upstream of or within, IMP PMID:8704987

negative regulation of translation (biological process, GO:0017148)
- ANIA_00974 (Uncharacterized protein): acts upstream of or within, IMP PMID:8508770

nitrate transmembrane transport (biological process, GO:0015706)
- ANIA_00399 (Nitrate/nitrite transporter): acts upstream of or within, IMP PMID:18024100; acts upstream of or within, IMP PMID:11707396
- crnA (Nitrate transporter): acts upstream of or within, IDA PMID:11707396; acts upstream of or within, IMP PMID:18024100; acts upstream of or within, IMP PMID:15807540

nitrite transport (biological process, GO:0015707)
- ANIA_00399: acts upstream of or within, IMP PMID:18024100
- ANIA_08647 (Formate/nitrate family transporter (Eurofung)): acts upstream of or within, IGI with AspGD:ASPL0000056693, AspGD:ASPL0000060467 PMID:18024100; acts upstream of or within, IMP PMID:18024100
- crnA: acts upstream of or within, IMP PMID:18024100

nitrogen catabolite repression of transcription (biological process, GO:0090295)
- nmrA: acts upstream of or within, IGI with AspGD:ASPL0000074615 PMID:9537404; acts upstream of or within, IMP PMID:9537404

nitrogen utilization (biological process, GO:0019740)
- ANIA_02944 (Zn(2)-C6 fungal-type domain-containing protein): acts upstream of or within, IMP PMID:8655534
- ANIA_01181 (Ammonium transporter): acts upstream of or within, IMP PMID:12455974
- ANIA_07463 (Ammonium transporter): acts upstream of or within, IMP PMID:12455974

nonribosomal peptide biosynthetic process (biological process, GO:0019184)
- ANIA_00607: acts upstream of or within, IMP PMID:12828635

nuclear division (biological process, GO:0000280)
- tubA: acts upstream of or within, IMP PMID:1672037

nuclear migration (biological process, GO:0007097)
- nudE (Nuclear distribution protein nudE): acts upstream of or within, IMP PMID:10931877
- nudF: acts upstream of or within, IMP PMID:7612965; acts upstream of or within, IMP PMID:10931877
- apsA: acts upstream of or within, IMP PMID:8025681
- ANIA_03062: acts upstream of or within, IMP PMID:23087372
- nudA: acts upstream of or within, IMP PMID:12686603; acts upstream of or within, IMP PMID:8134356
- ANIA_01953 (Uncharacterized protein): acts upstream of or within, IMP PMID:18410488
- ANIA_03589 (Dynamitin homolog (p50 subunit of dynactin) (Eurofung)): acts upstream of or within, IMP PMID:18410488
- ANIA_04917 (Dynactin subunit 4): acts upstream of or within, IMP PMID:18410488

nuclear migration along microtubule (biological process, GO:0030473)
- benA: acts upstream of or within, IMP PMID:3903435; acts upstream of or within, IMP PMID:6986988
- nudG (Dynein light chain, cytoplasmic): involved in, IMP PMID:12519184; involved in, IMP PMID:9832552
- ANIA_04664 (Dynein light intermediate chain (Eurofung)): acts upstream of or within, IMP PMID:19837669
- ANIA_01953: acts upstream of or within, IMP PMID:10467007
- nudI (Uncharacterized protein): acts upstream of or within, IMP PMID:11972777
- nudC: acts upstream of or within, IMP PMID:2199460

nuclear-transcribed mRNA catabolic process, nonsense-mediated decay (biological process, GO:0000184)
- ANIA_06695: acts upstream of or within, IMP PMID:16963627

nucleoside transport (biological process, GO:0015858)
- ANIA_05493 (Nucleoside transporter (Eurofung)): acts upstream of or within, IMP PMID:19460095

nucleoside triphosphate biosynthetic process (biological process, GO:0009142)
- swoH: acts upstream of or within, IDA PMID:14665452

nucleotide catabolic process (biological process, GO:0009166)
- ANIA_01202: acts upstream of or within, IMP PMID:24018665

nucleus localization (biological process, GO:0051647)
- apsA: acts upstream of or within, IGI with AspGD:ASPL0000033533 PMID:16105883; acts upstream of or within, IMP PMID:7860626; acts upstream of or within, IMP PMID:16105883

o-orsellinic acid biosynthetic process (biological process, GO:1900584)
- mdpG: acts upstream of or within, IMP PMID:21658102
- stcA: acts upstream of or within, IMP PMID:21658102
- orsA: acts upstream of or within, IMP PMID:21658102; acts upstream of or within, IMP PMID:20174687

obsolete nitrogen catabolite repression of transcription from RNA polymerase II promoter (biological process, GO:0001081)
- nmrA: acts upstream of or within, IMP PMID:17854403

obsolete protein exit from endoplasmic reticulum (biological process, GO:0032527)
- ANIA_04899: acts upstream of or within, ISO PMID:16978390

one-carbon metabolic process (biological process, GO:0006730)
- ANIA_08215: acts upstream of or within, IMP PMID:17257865
- ANIA_05883: acts upstream of or within, IMP PMID:17257865

osmosensory signaling pathway (biological process, GO:0007231)
- hog1: acts upstream of or within, ISA PMID:11918796; acts upstream of or within, IMP PMID:19596074
- sskA: acts upstream of or within, IMP PMID:19596074

osmosensory signaling pathway via Sho1 osmosensor (biological process, GO:0007232)
- sho1 (High osmolarity signaling protein sho1): involved in, IGI with SGD:S000000920 PMID:15882418

osmosensory signaling via phosphorelay pathway (biological process, GO:0007234)
- ypdA (HPt domain-containing protein): involved in, IGI with SGD:S000002394 PMID:15882418
- srrA: acts upstream of or within, ISA PMID:17630329
- sskA: involved in, IGI with SGD:S000003996 PMID:15882418; acts upstream of or within, ISA PMID:17630329
- tcsB (Two-component system protein B): involved in, IGI with SGD:S000001409 PMID:12406718; involved in, ISS PMID:12406718

oxylipin biosynthetic process (biological process, GO:0031408)
- ANIA_05028: acts upstream of or within, IMP PMID:15590815; acts upstream of or within, IMP PMID:16420358
- ppoA: acts upstream of or within, IDA PMID:19286665; acts upstream of or within, IMP PMID:15590815; acts upstream of or within, IMP PMID:16420358

p38MAPK cascade (biological process, GO:0038066)
- mpkC: involved in, ISA PMID:15882418

pantothenate biosynthetic process (biological process, GO:0015940)
- panB (3-methyl-2-oxobutanoate hydroxymethyltransferase): acts upstream of or within, IDA PMID:10503542

pectin catabolic process (biological process, GO:0045490)
- plyH (Pectate lyase H): acts upstream of or within, IDA PMID:16844780; involved in, IDA PMID:16844780
- pelC (Probable pectin lyase C): involved in, ISS
- galA (Arabinogalactan endo-beta-1,4-galactanase A): acts upstream of or within, IDA PMID:16844780; involved in, IDA PMID:16844780
- pgaX-2 (Exopolygalacturonase X-2): acts upstream of or within, IDA PMID:16844780; involved in, IDA PMID:16844780
- plyA (Pectate lyase A): acts upstream of or within, IDA PMID:16844780; involved in, IDA PMID:16844780
- pmeA (Pectinesterase A): acts upstream of or within, IDA PMID:16844780; involved in, IDA PMID:16844780
- rglA (Rhamnogalacturonate lyase A): acts upstream of or within, IDA PMID:16844780; involved in, IDA PMID:16844780
- pelA (Pectin lyase A): acts upstream of or within, IDA PMID:16844780; involved in, IDA PMID:16844780
- abfC: acts upstream of or within, IDA PMID:16844780; involved in, IDA PMID:16844780
- ANIA_10277 (Alpha-L-rhamnosidase six-hairpin glycosidase domain-containing protein): acts upstream of or within, IDA PMID:16844780
- plyE (Pectate lyase E): acts upstream of or within, IDA PMID:16844780; involved in, IDA PMID:16844780
- pgaD (Probable endopolygalacturonase D): involved in, ISS
- abnC (Arabinan endo-1,5-alpha-L-arabinosidase C): acts upstream of or within, IDA PMID:16844780; involved in, IDA PMID:16844780
- pgaB (Endopolygalacturonase B): acts upstream of or within, IDA PMID:16844780; involved in, IDA PMID:16844780
- pgaX-1 (Exopolygalacturonase X-1): acts upstream of or within, IDA PMID:16844780; involved in, IDA PMID:16844780; involved in, ISS
- AN2528 (Rhamnogalacturonan acetylesterase): acts upstream of or within, IDA PMID:16844780; involved in, IDA PMID:16844780
- pelB (Pectin lyase B): acts upstream of or within, IDA PMID:16844780; involved in, IDA PMID:16844780
- axhA-2: acts upstream of or within, IDA PMID:16844780; involved in, IDA PMID:16844780
- plyB (Pectate lyase plyB): acts upstream of or within, IDA PMID:2535502; acts upstream of or within, IDA PMID:16844780; involved in, IDA PMID:16844780
- AN8327 (Endopolygalacturonase AN8327): acts upstream of or within, IDA PMID:16844780; involved in, IDA PMID:16844780; involved in, ISS
- rglB (Rhamnogalacturonate lyase B): acts upstream of or within, IDA PMID:16844780; involved in, IDA PMID:16844780
- abfB: involved in, IDA PMID:16844780
- pelF (Probable pectin lyase F): involved in, ISS
- pelD (Probable pectin lyase D): involved in, ISS
- pgxB (Probable exopolygalacturonase B): involved in, ISS
- abnB (Arabinan endo-1,5-alpha-L-arabinosidase B): involved in, IDA PMID:16844780
- rhgA (Rhamnogalacturonase A): acts upstream of or within, IDA PMID:16844780; involved in, IDA PMID:16844780

penicillin biosynthetic process (biological process, GO:0042318)
- palF: acts upstream of or within, IMP PMID:6361214; acts upstream of or within, IMP PMID:2037230; acts upstream of or within, IMP PMID:792389
- palA: acts upstream of or within, IMP PMID:6361214; acts upstream of or within, IMP PMID:2037230; acts upstream of or within, IMP PMID:792389
- palB: acts upstream of or within, IMP PMID:2037230
- palC: acts upstream of or within, IMP PMID:2037230
- fphA: acts upstream of or within, IMP PMID:20816830
- ANIA_00106: acts upstream of or within, IMP PMID:16598003
- ANIA_06775 (Peptidase C45 hydrolase domain-containing protein): acts upstream of or within, IMP PMID:18942174; acts upstream of or within, IMP PMID:19151327
- ANIA_10215: acts upstream of or within, IMP PMID:19151327
- ipnA (Isopenicillin N synthase): acts upstream of or within, IDA PMID:3319778
- acvA (N-(5-amino-5-carboxypentanoyl)-L-cysteinyl-D-valine synthase): acts upstream of or within, IDA PMID:2645274; acts upstream of or within, IMP PMID:9003303; acts upstream of or within, IMP PMID:8277946
- ANIA_01202: acts upstream of or within, IMP PMID:22801369
- fadA: acts upstream of or within, IMP PMID:11069688
- penDE (Acyl-coenzyme A:6-aminopenicillanic-acid-acyltransferase 40 kDa form): acts upstream of or within, IMP PMID:18942174
- ANIA_03034 (Regulatory protein SUAPRGA1): acts upstream of or within, IGI with AspGD:ASPL0000037093, AspGD:ASPL0000041558 PMID:10583968; acts upstream of or within, IMP PMID:10583968
- mpkB: acts upstream of or within, IMP PMID:18378656

penicillin metabolic process (biological process, GO:0042316)
- ppoA: acts upstream of or within, IMP PMID:16420358
- laeA: acts upstream of or within, IMP PMID:15075281
- ANIA_08042: acts upstream of or within, IMP PMID:17616629; acts upstream of or within, IMP PMID:20219692

pentose-phosphate shunt (biological process, GO:0006098)
- ANIA_00240: acts upstream of or within, IMP PMID:4591946

pentose-phosphate shunt, oxidative branch (biological process, GO:0009051)
- creA: acts upstream of or within, IMP PMID:16000711

peptide catabolic process (biological process, GO:0043171)
- AN5812 (Leucine aminopeptidase 2): involved in, ISS

peroxisome fission (biological process, GO:0016559)
- ANIA_01921: acts upstream of or within, ISO PMID:16978390

pheromone response MAPK cascade (biological process, GO:0071507)
- ppgA (Pheromone): acts upstream of or within, ISA PMID:12949156
- preA (Uncharacterized protein): acts upstream of or within, ISO PMID:12949156

phialide development (biological process, GO:0070790)
- phiA: acts upstream of or within, IMP PMID:14599891
- ANIA_01359: acts upstream of or within, IMP PMID:22651396
- abaA: acts upstream of or within, IMP PMID:8056325
- ANIA_08244: acts upstream of or within, IMP PMID:10821171

phosphatidylcholine biosynthetic process (biological process, GO:0006656)
- choC: acts upstream of or within, IMP PMID:20379720

phospholipid metabolic process (biological process, GO:0006644)
- ANIA_06712 (Phospholipase): acts upstream of or within, IMP PMID:12892887

phosphorelay signal transduction system (biological process, GO:0000160)
- tcsA: acts upstream of or within, ISA PMID:10905426; involved in, NAS PMID:10905426

photoreactive repair (biological process, GO:0000719)
- ANIA_00387: acts upstream of or within, IGI with EMBL:K01299 PMID:18495868

pigment biosynthetic process (biological process, GO:0046148)
- wA (Conidial yellow pigment biosynthesis polyketide synthase): acts upstream of or within, IMP PMID:1465094
- dbaH (FAD-dependent monooxygenase dbaH): acts upstream of or within, IMP PMID:23001671
- ivoA: acts upstream of or within, IMP PMID:4134662
- wetA: acts upstream of or within, IMP PMID:2088177

pigment metabolic process involved in developmental pigmentation (biological process, GO:0043324)
- wA: acts upstream of or within, IMP PMID:4624671
- yA: acts upstream of or within, IMP PMID:4624671
- ANIA_03624 (P-type Cu(+) transporter): acts upstream of or within, IMP PMID:4624671

plasma membrane acetate transport (biological process, GO:0006847)
- ANIA_01839 (Acetate permease A): acts upstream of or within, IMP PMID:25708319
- acpA: acts upstream of or within, IMP PMID:18302536

positive regulation of DNA-templated transcription (biological process, GO:0045893)
- xlnR (Xylanolytic transcriptional activator xlnR): involved in, IMP PMID:18420433
- aflR: acts upstream of or within, IDA PMID:9680223; acts upstream of or within, IMP PMID:8662194; acts upstream of or within, IMP PMID:9680223

positive regulation of RNA splicing (biological process, GO:0033120)
- cwc2: involved in, ISS

positive regulation of ascospore formation (biological process, GO:0075296)
- laeA: acts upstream of or within, IMP PMID:21152013; acts upstream of or within, IMP PMID:20935144
- mpkB: acts upstream of or within, IMP PMID:21717328
- ANIA_01661 (Synembryn): acts upstream of or within, IMP PMID:23002107

positive regulation of asexual sporulation resulting in formation of a cellular spore (biological process, GO:0043945)
- ppoA: acts upstream of or within, IMP PMID:15590815
- ANIA_01545 (Protein phosphatase PP2A regulatory subunit B): acts upstream of or within, IMP PMID:25280816
- ANIA_06578: acts upstream of or within, IMP PMID:26359867

positive regulation of asperthecin biosynthetic process (biological process, GO:1900381)
- aflR: acts upstream of or within, IGI with AspGD:ASPL0000075795 PMID:22283524
- ANIA_04562: acts upstream of or within, IMP PMID:23154967; acts upstream of or within, IMP PMID:22283524

positive regulation of cell cycle (biological process, GO:0045787)
- cwc2: involved in, ISS

positive regulation of cell septum assembly (biological process, GO:1901893)
- ANIA_07077: acts upstream of or within, IMP PMID:19443549

positive regulation of cellular response to oxidative stress (biological process, GO:1900409)
- ANIA_09090: acts upstream of or within, IMP PMID:23841692

positive regulation of cellulose catabolic process (biological process, GO:2000999)
- ANIA_05808: acts upstream of or within, IMP PMID:22532664
- ANIA_03369: acts upstream of or within, IMP PMID:22532664

positive regulation of cleistothecium development (biological process, GO:0070798)
- ANIA_08741 (C2H2-type domain-containing protein): acts upstream of or within, IMP PMID:24066102
- AN0641: acts upstream of or within, IMP PMID:23480775
- ANIA_05457: acts upstream of or within, IEP PMID:14622412; acts upstream of or within, IMP PMID:14622412
- ANIA_04163: acts upstream of or within, IMP PMID:10931303
- dop1: acts upstream of or within, IMP PMID:10931277

positive regulation of conidiophore development (biological process, GO:0070795)
- ANIA_08741: acts upstream of or within, IMP PMID:24066102
- stuA: acts upstream of or within, IMP PMID:1516832

positive regulation of conidium formation (biological process, GO:0075307)
- flbD: acts upstream of or within, IMP PMID:7883170; acts upstream of or within, IMP PMID:22798393
- abaA: acts upstream of or within, IEP PMID:2823119; acts upstream of or within, IMP PMID:8056325; acts upstream of or within, IMP PMID:5366214
- flbB: acts upstream of or within, IMP PMID:17993569; acts upstream of or within, IMP PMID:21423749
- ivoA: acts upstream of or within, IMP PMID:5366214
- dop1: acts upstream of or within, IMP PMID:10931277
- medA: acts upstream of or within, IMP PMID:8056325; acts upstream of or within, IMP PMID:5366214
- stuA: acts upstream of or within, IMP PMID:5366214
- flbE: acts upstream of or within, IMP PMID:19007409
- fluG: acts upstream of or within, IGI with AspGD:ASPL0000002124 PMID:7926755; acts upstream of or within, IMP PMID:7926755
- brlA: acts upstream of or within, IEP PMID:2823119; acts upstream of or within, IMP PMID:5366214; acts upstream of or within, IMP PMID:2823119
- ANIA_01661: acts upstream of or within, IMP PMID:23002107
- wetA: acts upstream of or within, IEP PMID:2823119; acts upstream of or within, IMP PMID:2180753; acts upstream of or within, IMP PMID:5366214

positive regulation of gluconeogenesis (biological process, GO:0045722)
- ANIA_06293: acts upstream of or within, IMP PMID:17339216

positive regulation of mitotic cell cycle phase transition (biological process, GO:1901992)
- nimX (Cyclin-dependent kinase 1): acts upstream of or within, IMP PMID:7962194

positive regulation of mitotic nuclear division (biological process, GO:0045840)
- nimT: acts upstream of or within, IMP PMID:1913824
- nimA: acts upstream of or within, IMP PMID:1913824; acts upstream of or within, IMP PMID:3294854; acts upstream of or within, IMP PMID:6339527
- ANIA_00808: acts upstream of or within, IGI with AspGD:ASPL0000012068, AspGD:ASPL0000080189 PMID:24835271

positive regulation of nitrogen utilization (biological process, GO:0045848)
- ANIA_02944: acts upstream of or within, IMP PMID:24750216

positive regulation of nuclear-transcribed mRNA poly(A) tail shortening (biological process, GO:0060213)
- ANIA_09090: acts upstream of or within, IMP PMID:23841692

positive regulation of p38MAPK cascade (biological process, GO:1900745)
- sskA: involved in, IMP PMID:15882418

positive regulation of penicillin biosynthetic process (biological process, GO:1900198)
- palF: acts upstream of or within, IMP PMID:2037230
- palA: acts upstream of or within, IMP PMID:2037230
- palB: acts upstream of or within, IMP PMID:2037230
- palC: acts upstream of or within, IMP PMID:2037230
- fphA: acts upstream of or within, IMP PMID:20816830
- fadA: acts upstream of or within, IMP PMID:11069688

positive regulation of penicillin metabolic process (biological process, GO:0033246)
- ANIA_08741: acts upstream of or within, IMP PMID:24066102
- ANIA_00106: acts upstream of or within, IMP PMID:16598003
- laeA: acts upstream of or within, IMP PMID:15075281
- mpkB: acts upstream of or within, IMP PMID:18378656

positive regulation of phialide development (biological process, GO:0070807)
- abaA: acts upstream of or within, IMP PMID:2152124

positive regulation of secondary metabolite biosynthetic process (biological process, GO:1900378)
- aflR: acts upstream of or within, IMP PMID:8662194
- sfaD: acts upstream of or within, IMP PMID:16467480
- gpgA: acts upstream of or within, IMP PMID:16467480

positive regulation of sexual sporulation resulting in formation of a cellular spore (biological process, GO:0043941)
- lreA: acts upstream of or within, IMP PMID:18291652
- ANIA_06505: acts upstream of or within, IMP PMID:16980390
- velB: acts upstream of or within, IMP PMID:18556559
- nsdD (GATA-type domain-containing protein): acts upstream of or within, IMP PMID:11489119
- ANIA_05028: acts upstream of or within, IMP PMID:15590815
- esdC: acts upstream of or within, IMP PMID:17977758

positive regulation of spore germination (biological process, GO:1904361)
- cmkA: acts upstream of or within, IMP PMID:9013558

positive regulation of sterigmatocystin biosynthetic process (biological process, GO:0010914)
- lreA: acts upstream of or within, IMP PMID:18291652; acts upstream of or within, IMP PMID:20816830
- ANIA_06505: acts upstream of or within, IMP PMID:11260466
- ANIA_08741: acts upstream of or within, IMP PMID:24066102
- velB: acts upstream of or within, IMP PMID:18556559
- flbA: acts upstream of or within, IMP PMID:9305634; acts upstream of or within, IMP PMID:9339347
- aflR: acts upstream of or within, IGI with AspGD:ASPL0000075795 PMID:22283524; acts upstream of or within, IMP PMID:8662194
- laeA: acts upstream of or within, IMP PMID:15075281; acts upstream of or within, IMP PMID:18556559
- sfaD: acts upstream of or within, IMP PMID:16467480
- ANIA_04562: acts upstream of or within, IGI with AspGD:ASPL0000059499 PMID:20935144; acts upstream of or within, IMP PMID:22283524; acts upstream of or within, IMP PMID:23154967
- fluG: acts upstream of or within, IMP PMID:9339347
- stcS (Cytochrome P450 monooxygenase stcS): acts upstream of or within, IMP PMID:7486998
- gpgA: acts upstream of or within, IMP PMID:16467480
- mpkB: acts upstream of or within, IMP PMID:18378656

positive regulation of terrequinone A biosynthetic process (biological process, GO:1900854)
- ANIA_08741: acts upstream of or within, IMP PMID:24066102

positive regulation of transcription by RNA polymerase II (biological process, GO:0045944)
- ANIA_01303 (Zn(2)-C6 fungal-type domain-containing protein): acts upstream of or within, IMP PMID:16682457
- ANIA_00689: acts upstream of or within, IMP PMID:9197408
- ANIA_03154 (Cell pattern formation-associated protein stuA): acts upstream of or within, IMP PMID:24385358
- alcR: acts upstream of or within, IDA PMID:9278448; acts upstream of or within, IDA PMID:9182587
- ANIA_02944: acts upstream of or within, IMP PMID:10471703; acts upstream of or within, IMP PMID:24750216
- ANIA_04510 (Cyclic nucleotide-binding domain protein (AFU_orthologue AFUA_2G03170)): acts upstream of or within positive effect, IMP (has input UniProtKB:P55332; has input UniProtKB:C8VKG9) PMID:22142781
- aflR: acts upstream of or within, IMP PMID:8662194
- ANIA_00202 (Zn(2)-C6 fungal-type domain-containing protein): acts upstream of or within, IMP PMID:11810230
- ANIA_07050: acts upstream of or within, IMP PMID:16682457
- ANIA_01425 (Zn(2)-C6 fungal-type domain-containing protein): acts upstream of or within, IMP PMID:16682457
- qutA (Quinic acid utilization activator): acts upstream of or within, IMP PMID:8704987
- ANIA_04361 (BZIP domain-containing protein): acts upstream of or within, IMP PMID:12890030
- wetA: acts upstream of or within, IMP PMID:1986246

positive regulation of trehalose catabolic process (biological process, GO:1901319)
- cyaA: acts upstream of positive effect, IMP PMID:12046590

positive regulation of xylan catabolic process (biological process, GO:2001002)
- ANIA_04510: acts upstream of or within positive effect, IMP PMID:22142781

propionate catabolic process (biological process, GO:0019543)
- ANIA_01547 (Acetyl-CoA hydrolase): acts upstream of or within, IDA PMID:18331473; acts upstream of or within, IGI with AspGD:ASPL0000001166 PMID:18331473; acts upstream of or within, IMP PMID:18331473
- mcsA (2-methylcitrate synthase, mitochondrial): acts upstream of or within, IEP PMID:15066039; acts upstream of or within, IMP PMID:10712680; involved in, IDA PMID:10712680

proteasome-mediated ubiquitin-dependent protein catabolic process (biological process, GO:0043161)
- ANIA_03932 (proteasome endopeptidase complex): acts upstream of or within, IMP PMID:17911112

protein N-linked glycosylation (biological process, GO:0006487)
- alg8: involved in, ISS

protein O-linked glycosylation (biological process, GO:0006493)
- ANIA_05105: acts upstream of or within, ISS PMID:19666781
- ANIA_01459: acts upstream of or within, IMP PMID:19648468; acts upstream of or within, ISS PMID:19666781

protein O-linked glycosylation via mannose (biological process, GO:0035269)
- ANIA_05105: acts upstream of or within, IDA PMID:15184583

protein deneddylation (biological process, GO:0000338)
- rri1: acts upstream of or within, TAS PMID:21062371
- ANIA_10456: acts upstream of or within, IDA PMID:23408908; acts upstream of or within, IMP PMID:23408908

protein desumoylation (biological process, GO:0016926)
- ANIA_02689 (Ubiquitin-like protease family profile domain-containing protein): acts upstream of or within, IMP PMID:24279728

protein histidyl modification to diphthamide (biological process, GO:0017183)
- dph3 (Diphthamide biosynthesis protein 3): involved in, ISS
- cbr1 (NADH-cytochrome b5 reductase 1): involved in, ISS
- dph2 (2-(3-amino-3-carboxypropyl)histidine synthase subunit 2): involved in, ISS
- dph1 (2-(3-amino-3-carboxypropyl)histidine synthase subunit 1): involved in, ISS
- dph5 (Diphthine methyl ester synthase): involved in, ISS

protein import into nucleus (biological process, GO:0006606)
- kapA (Importin subunit alpha): acts upstream of or within, IMP PMID:19318129

protein import into peroxisome matrix (biological process, GO:0016558)
- PEX12 (Peroxisome assembly protein 12): acts upstream of or within, ISO PMID:16978390

Organism: Aspergillus nidulans FGSC A4
